H2BC10 (Homo sapiens): relations recorded in MSigDB transcription factor motif sets

H2BC10 has its expression controlled by E2F1; TFDP1; ZEB1.